# PE(22:1(13Z)/22:4(7Z,10Z,13Z,16Z))

Organism: Homo sapiens
Source: Harmonizome dataset HMDB Metabolites of Enzymes
Set type: metabolite
Association: protein-metabolite associations by manual literature curation
Measurement: association by literature curation

Genes (42):
ATP10B, PLA2G6, ABHD4, ATP8B4, PEBP1, ATP11B, PLA2G5, PLD4, PLA2G2F, PLSCR2, SELENOI, ATP9A, PLSCR3, ATP10D, PLA2G2D, CEPT1, ATP8B3, ATP8B1, ATP11A, ATP8B2, ATP8A2, ATP10A, ATP8A1, PLSCR5, PLSCR1,
PISD, PLD1, PLD3, PLA2G10, PEBP4, PLA2G3, PEMT, ATP11C, PLA2G4A, PLA2G2E, PLTP, PLA2G12B, PLD2, PLA2G4B, NAPEPLD, PLSCR4, PLA2G1B

Link: http://www.hmdb.ca/metabolites/HMDB09537
